GO term: regulation of type B pancreatic cell proliferation
Species: Canis lupus familiaris
Database: Gene Ontology annotations
Description: Any process that modulates the frequency, rate or extent of type B pancreatic cell proliferation.
Identifier: GO:0061469
Parent terms: is a regulation of epithelial cell proliferation
Regulates: regulates type B pancreatic cell proliferation
Child terms with annotated genes: negative regulation of type B pancreatic cell proliferation (1); positive regulation of type B pancreatic cell proliferation (1)
Aspect: biological process
Evidence codes: IEA electronic annotation; ISS sequence or structural similarity

Genes annotated directly (3):
- NR4A1 (nuclear receptor subfamily 4 group A member 1): involved in, ISS
- NR1D1 (nuclear receptor subfamily 1 group D member 1): involved in, IEA
- SGPP2 (sphingosine-1-phosphate phosphatase 2): involved in, IEA

Further genes annotated to more specific terms (2):
NUPR1 PTPRN
